# NONMMUG034845

Organism: Mus musculus
Source: miEAA, NPInter mature

microRNAs (4):
- mmu-miR-18a-5p
- mmu-miR-18b-5p
- mmu-miR-493-3p
- mmu-miR-744-5p
